Pseudomonas sp. CBS3: curated Gene Ontology annotations
Source: UniProt-GOA
Evidence codes: EXP inferred from experiment; IDA direct assay; ISS sequence or structural similarity

(S)-2-haloacid dehalogenase activity (molecular function, GO:0018784)
- P24069 ((S)-2-haloacid dehalogenase 1): enables, ISS
- P24070 ((S)-2-haloacid dehalogenase 2): enables, ISS

4-chlorobenzoate-CoA ligase activity (molecular function, GO:0018861)
- A5JTM6 (4-chlorobenzoate--CoA ligase): enables, EXP PMID:9398293; enables, EXP PMID:1610806; enables, IDA PMID:1418673

4-chlorobenzoyl-CoA dehalogenase activity (molecular function, GO:0018787)
- A5JTM5 (4-chlorobenzoyl coenzyme A dehalogenase): enables, EXP PMID:1610806; enables, IDA PMID:7579994

4-hydroxybenzoyl-CoA thioesterase activity (molecular function, GO:0018739)
- P56653 (4-hydroxybenzoyl-CoA thioesterase): enables, IDA PMID:1610806

coenzyme A metabolic process (biological process, GO:0015936)
- A5JTM5: involved in, IDA PMID:7579994
